BCS1L (Homo sapiens): relations recorded in curated interaction databases

BCS1L interacts with ACAD9 (BioGRID) [PMID 32877691]; ACYP2 (BioGRID) [PMID 33961781]; AIFM1 (BioGRID) [PMID 26344197]; ARSF (BioGRID) [PMID 33961781]; ATF1 (BioGRID) [PMID 25192599]; AUH (BioGRID) [PMID 32877691]; BRD3 (BioGRID) [PMID 30554943]; C1QBP (BioGRID) [PMID 32877691]; C4orf3 (BioGRID) [PMID 33961781]; C8orf82 (BioGRID) [PMID 32877691]; C9orf78 (BioGRID) [PMID 35241646]; CCDC90B (BioGRID) [PMID 32877691]; CD80 (BioGRID) [PMID 33961781]; CHCHD1 (BioGRID) [PMID 32877691]; CLEC16A (BioGRID) [PMID 36538041]; CLPP (BioGRID) [PMID 31056398, 32628020]; COQ9 (BioGRID) [PMID 27499296]; COX8A (BioGRID) [PMID 34079125]; CRELD1 (BioGRID) [PMID 33961781]; CRYZ (BioGRID) [PMID 32877691]; CS (BioGRID) [PMID 32877691, 34079125]; DDX24 (IntAct/BioGRID/HPRD) [PMID 16169070]; DNAJA1 (IntAct/BioGRID) [PMID 21900206]; DNAJC15 (BioGRID) [PMID 33957083]; DNAJC30 (BioGRID) [PMID 33961781].
BCS1L interacts with EMB (BioGRID) [PMID 33961781]; EXD2 (BioGRID) [PMID 32877691]; FASTKD2 (BioGRID) [PMID 32877691]; FASTKD5 (BioGRID) [PMID 32877691]; FHIP1B (IntAct) [PMID 34882091]; FUS (BioGRID) [PMID 25192599]; GATD3 (BioGRID) [PMID 32877691]; GFM1 (BioGRID) [PMID 32877691]; GFM2 (BioGRID) [PMID 32877691]; GRSF1 (BioGRID) [PMID 29395067]; GSX1 (BioGRID) [PMID 33961781]; HINT2 (BioGRID) [PMID 32877691]; HNF4A (BIND) [PMID 14988562]; HSCB (IntAct/BioGRID) [PMID 28380382, 33957083]; HSPD1 (IntAct/BioGRID) [PMID 29568061]; IMMP1L (IntAct/BioGRID) [PMID 31617661]; IMMP2L (IntAct/BioGRID) [PMID 31617661]; IMPDH1 (IntAct/BioGRID) [PMID 28514442, 33961781]; LETM1 (IntAct) [PMID 18628306]; LITAF (IntAct/BioGRID) [PMID 28514442, 33961781]; LONP1 (BioGRID) [PMID 32877691]; LRPPRC (BioGRID) [PMID 32877691]; LRRK2 (IntAct) [PMID 31046837]; MAGEA8 (BioGRID) [PMID 33961781]; MAPT (IntAct) [PMID 35063084].
BCS1L interacts with MATN4 (IntAct/BioGRID) [PMID 28514442, 33961781]; MBLAC2 (IntAct/BioGRID) [PMID 28514442, 33961781]; MCUB (BioGRID) [PMID 32877691]; MCUR1 (BioGRID) [PMID 32877691]; MDFI (BioGRID) [PMID 33961781]; MDH2 (BioGRID) [PMID 32877691]; METTL15 (BioGRID) [PMID 32877691]; METTL17 (BioGRID) [PMID 32877691]; MRPL10 (BioGRID) [PMID 22939629]; MRPL11 (BioGRID) [PMID 32877691]; MRPL58 (BioGRID) [PMID 32877691]; MRPS12 (BioGRID) [PMID 32877691]; MRPS26 (BioGRID) [PMID 32877691]; MRRF (BioGRID) [PMID 32877691]; MTDH (BioGRID) [PMID 22199357]; MTERF3 (BioGRID) [PMID 32877691]; MTFMT (BioGRID) [PMID 32877691]; MTG1 (BioGRID) [PMID 32877691]; MTG2 (BioGRID) [PMID 32877691]; MTIF2 (BioGRID) [PMID 32877691]; MTIF3 (BioGRID) [PMID 32877691]; MTRES1 (BioGRID) [PMID 32877691]; MTRF1 (BioGRID) [PMID 32877691]; MTRF1L (BioGRID) [PMID 32877691]; MTRFR (BioGRID) [PMID 32877691].
BCS1L interacts with MX1 (IntAct/BioGRID) [PMID 28514442, 33961781]; NDUFS7 (IntAct/BioGRID) [PMID 28514442, 33961781]; NME6 (BioGRID) [PMID 33961781]; NRP1 (IntAct/BioGRID) [PMID 28514442, 33961781, 34709727]; PDHA1 (BioGRID) [PMID 34079125]; PMPCA (BioGRID) [PMID 32877691]; PMPCB (BioGRID) [PMID 32877691]; PRKN (BioGRID) [PMID 35509820]; RBFOX2 (IntAct/BioGRID) [PMID 26186194, 28514442, 33961781]; RHOG (BioGRID) [PMID 31871319]; RPUSD3 (BioGRID) [PMID 32877691]; RPUSD4 (BioGRID) [PMID 32877691]; SAYSD1 (BioGRID) [PMID 33961781]; SLC2A12 (IntAct/BioGRID) [PMID 28514442, 33961781]; SLIRP (BioGRID) [PMID 32877691]; SSBP1 (BioGRID) [PMID 32877691]; TACO1 (BioGRID) [PMID 32877691]; TBRG4 (BioGRID) [PMID 32877691]; TMEFF1 (IntAct/BioGRID) [PMID 26186194, 28514442, 33961781]; TMEM128 (IntAct/BioGRID) [PMID 28514442, 33961781]; TRIM67 (BioGRID) [PMID 36215168]; TRMT61B (IntAct/BioGRID) [PMID 29568061]; TRUB2 (BioGRID) [PMID 32877691]; TSFM (BioGRID) [PMID 32877691]; TUFM (BioGRID) [PMID 32877691].
BCS1L interacts with UCKL1 (BioGRID) [PMID 26344197]; UQCRFS1 (BioGRID) [PMID 22939629, 33961781]; VAPA (BioGRID) [PMID 26344197]; VCAM1 (IntAct/BioGRID) [PMID 28514442, 33961781]; VCP (BioGRID) [PMID 29599191]; VPS26A (IntAct/BioGRID) [PMID 26496610]; VWA8 (BioGRID) [PMID 32877691].